Organism: Mus musculus
Source: Enrichr library MGI Mammalian Phenotype Level 4 2024
Set type: genes associated with a phenotype
Resource: http://www.informatics.jax.org/

Genes (55):
Nr2c2, Gmeb2, Phactr1, Trmt10a, Cdkl2, Chd7, Ftsj1, Hsd17b4, Myd88, Lman1, Pex3, Zfp532, Pik3c3, Syngr2, Amfr, Casp8, S100a16, Lrig1, Ltbp1, Ms4a7, CYP2AB1P, Nmi, Slc38a8, Zkscan14, Dbn1,
Baz2b, Asl, Tmem212, St18, Arl14, G0s2, Rasal3, Trim27, Fto, Slc25a21, Fbxo48, Cog2, Macroh2a1, Emg1, Nf1, Fkbp9, Ide, Kazn, Fbxo42, Eif4e3, Kif21b, Ufl1, Pfas, Mcfd2, Kctd9,
Cldn23, Wwox, Nos2, Lyplal1, Agpat3

Gene set: Decreased Circulating Aspartate Transaminase Level MP:0005632
